Organism: Mus musculus
Source: CellMarker 2.0
Tissue: Uterus
Condition: normal

Marker genes (1):
- Itgax (integrin alpha X): experiment (PMID 35123575)

Cell type: Dendritic cell, Uterus
Cell Ontology: CL:0000451
Papers: Single-cell analysis of mouse uterus at the invasion phase of embryo implantation. Cell & bioscience 2022 (PMID 35123575)
